Gene list: Drug-Induced Depressive State
Species: Homo sapiens
Database: Harmonizome dataset DisGeNET Gene-Disease Associations
Link: https://www.disgenet.org/browser/0/1/0/C0338715
Set type: disease
Association: gene-disease associations curated from genetic association studies
Measurement: genetic association by data aggregation from genome-wide association and other genetic association studies

Genes (15):
IFNAR1, GAL, IFNG, PLA2G1B, HCRT, AQP4, OAS2, CBS, BDNF, SLC6A4, MAPK14, HTR2C, IDO1, TPH2, IL6
